Organism: Rattus norvegicus
Source: miEAA, GO Annotations indirect mature

microRNAs (1):
rno-miR-378a-3p

microRNA set: protein import into mitochondrial matrix (GO:0030150)
